# L-leucine:2-oxoglutarate transaminase activity

Organism: Nakaseomyces glabratus CBS 138
Source: Gene Ontology annotations
Aspect: molecular function
Evidence codes: IEA electronic annotation

Catalysis of the reaction:L-leucine + 2-oxoglutarate = 4-methyl-2-oxopentanoate + L-glutamate.

Genes annotated directly (1):
- BAT2 (branched-chain-amino-acid transaminase BAT2): enables, IEA

Identifier: GO:0052654
Synonyms: L-leucine aminotransferase activity; L-leucine-2-oxoglutarate transaminase activity
Parent terms: is a branched-chain-amino-acid:2-oxoglutarate transaminase activity
